# mmu-miR-374b-5p

Organism: Mus musculus
Source: DIANA-TarBase v9

Targets supported by HITS-CLIP (989):
2300009A05Rik, 2310061I04Rik, 3425401B19Rik, Aagab, Aak1, Abca9, Abcb4, Abcb7, Abcc9, Abhd17b, Abra, Acaa1b, Acaa2, Acat1, Acer3, Acsl4, Actr10, Actr1a, Acy3, Adam10, Adam22, Adam9, Adap1, Adcy1, Adcy6,
Adgra2, Adgrl2, Adgrl3, Adipor1, Adprh, Adprhl1, Afg3l2, Ahcyl2, Akap6, Akap9, Amacr, Ampd3, Ankfy1, Ankrd1, Ankrd12, Ankrd17, Ankrd23, Ankrd27, Ankrd33b, Anxa2, Ap1b1, Ap2b1, Ap3m1, Api5, Aplp2,
Apoa2, Apob, Appbp2, Aqr, Arap3, Arf1, Arfgef1, Arhgap18, Arid2, Arid5b, Arih1, Arl2bp, Arl6ip1, Arrdc3, Arrdc4, Asb15, Asxl1, Atad1, Atf1, Atl2, Atosa, Atp11c, Atp1a1, Atp1a2, Atp5f1a,
Atp5f1b, Atp5pf, Atp6v0d1, Atp6v1b2, Atp6v1e1, Atp7a, Atrn, Atxn1, Avl9, Azin1, B2m, Bace1, Bag6, Bap1, Basp1, Baz2a, Bcar3, Bcor, Bdh1, Bex3, Bhlhe22, Bicd2, Birc6, Bltp1, Bltp3a,
Bmpr1a, Bnip1, Bod1l, Brms1l, Brwd3, Btbd7, C3, C8b, C9orf72, Cacna1c, Cacna1e, Cacna2d1, Calb1, Calcoco1, Calcrl, Camta1, Cand2, Cap1, Cap2, Capza2, Casq2, Cblb, Cbll1, Ccdc127, Ccdc71l,
Ccng1, Ccny, Cct6a, Cd164, Cd99l2, Cdc27, Cdh2, Cdk13, Cdk8, Celf1, Celsr2, Cenpb, Cenpf, Cep350, Cept1, Cfdp1, Cfl1, Chd4, Chd8, Chfr, Chordc1, Chp1, Chrm2, Chsy1, Cisd2,
Cited2, Clasp1, Clcn3, Clec4a1, Clip4, Clpb, Cltc, Clybl, Cnksr2, Cnksr3, Cnot10, Cnot6, Cnot6l, Cnppd1, Cntn1, Cntn2, Cobll1, Cog3, Cog7, Col4a5, Comt, Cops4, Cops7a, Cpe, Cpeb1,
Cpeb3, Cpeb4, Cpm, Cpsf6, Creb3l2, Crim1, Crispld1, Crk, Crnkl1, Crtap, Csde1, Ctnnb1, Cul3, Cwf19l2, Cxadr, Cyb5r4, Cyld, Cyp2j5, Cyp3a11, Cyp3a25, Cyp51, Cyp7b1, Daam1, Daglb, Dazap2,
Dcaf10, Dcbld2, Dcp1a, Dctn2, Dcun1d5, Dda1, Ddah1, Ddb1, Ddx3y, Decr1, Dennd10, Dennd1b, Dennd5b, Dffa, Dgkz, Dhodh, Dhx30, Dhx36, Dicer1, Dip2c, Dipk2a, Dlat, Dlc1, Dld, Dlst,
Dmd, Dnaja1, Dnaja2, Dnajb9, Dnajc13, Dnajc22, Dnajc3, Dnajc7, Dnmt3a, Dock4, Dock5, Dpp4, Dram2, Dsc2, Dsg2, Dst, Dstyk, Dusp11, Dyrk1a, E2f3, Ech1, Eci2, Ecm2, Ecpas, Eef1a1,
Eeig2, Efna1, Egln1, Egln2, Ei24, Eif1a, Eif2s3y, Eif3a, Eif3h, Eif4a2, Eif4g1, Eif4g2, Elf2, Elp1, Emc2, Ensa, Ep300, Epas1, Erap1, Ercc3, Ergic1, Erlin2, Erp44, Errfi1, Esrrg,
Etfa, Evi2, Exoc4, Exoc6, Exosc9, F8, Fam135a, Fam222a, Fat1, Fbxl14, Fbxl5, Fbxo11, Fbxo22, Fbxo30, Fbxo32, Fbxo4, Fbxo42, Fcho2, Fermt2, Fgf13, Fgfr3, Fgg, Fgl2, Fh1, Filip1,
Fkbp5, Flii, Flt1, Fmn1, Fn1, Fndc3b, Fnip1, Foxp1, Foxp2, Foxred1, Fra10ac1, Ftsj3, Fubp1, Fzd5, Gab1, Gabpb2, Galm, Gapvd1, Gars1, Gatd3a, Gch1, Ghitm, Ghr, Gigyf1, Gimap8,
Gjb2, Gk, Glg1, Gm20547, Gm20695, Gm21983, Gm28778, Gm42417, Gm42715, Gnb2, Golga4, Gopc, Gpcpd1, Gpld1, Gpm6a, Gprc5b, Grb14, Gria2, Grm5, Grn, Grpel2, Gsk3b, Gstcd, Gstk1, Gstm7,
Gsto1, Gtf2h3, Gtf3c1, Gxylt1, Gyg1, H3f3b, H4c4, Hao1, Hat1, Haus1, Haus3, Haus6, Hbb-bt, Hdhd2, Hectd1, Hectd4, Helz, Herc1, Herc2, Hibadh, Hif1an, Hipk1, Hipk3, Hk2, Hmgcr,
Hnf4a, Hnrnpa2b1, Homer1, Hrg, Hsd17b4, Hspa4l, Hspa5, Hspb7, Huwe1, Hycc2, Hyou1, Iars1, Id3, Ifngr2, Igf2bp2, Igf2r, Il2rb, Immt, Inhba, Ints9, Ippk, Iqgap2, Irag1, Ireb2, Irf4,
Irs1, Itfg1, Itgb1bp2, Itih2, Itsn2, Jade2, Jakmip2, Jmy, Jph2, Kank2, Kbtbd2, Kbtbd3, Kcnc1, Kcnh7, Kdm3b, Kdm6b, Kdr, Kidins220, Kif1b, Kif5c, Kitl, Klf10, Klf6, Klhl3, Klhl31,
Klhl9, Kmt5b, Krt14, Ky, Lactb2, Lamp2, Lancl1, Larp1, Larp4b, Lclat1, Lcor, Ldb3, Letm1, Lhfpl2, Lipa, Lipg, Lnpk, Lpcat3, Lrba, Lrp6, Lrrc58, Lrrtm4, Lsr, Ltn1, Ly6c1,
Ly75, Ly96, Lyrm9, Lzts3, Macf1, Macir, Maf, Maff, Maml1, Man2a1, Manea, Map1a, Map1b, Map3k2, Map4, Mapk6, Mapkapk2, Mapkapk3, Marchf6, Mark2, Mars2, Mat2b, Mau2, Mbd3, Mbnl1,
Mbnl2, Mbtps2, Mdga2, Mdm2, Me1, Me3, Med12, Med21, Mest, Mettl15, Mex3c, Mfn1, Mfn2, Mga, Mgrn1, Mid2, Midn, Miga2, Mims1, Mis12, Mlf1, Mlh3, Mlip, Mmd, Mrpl2,
Mrpl3, Mrpl39, Mrpl44, Mrps22, Mrps35, Msl2, mt-Co1, mt-Cytb, mt-Nd5, Mtch1, Mtdh, Mtif2, Mtrex, Mtus1, Mup3, Mycbp2, Myh7, Myh9, Myl3, Mylip, Mynn, Myo18a, Myo1e, Myom1, Myom2,
Myoz2, Mypn, Mysm1, Naa38, Naa60, Nampt, Naxe, Nbeal1, Nbr1, Nceh1, Nckap1, Ncoa1, Ncoa2, Ncstn, Ndrg4, Ndufb9, Nedd4, Nedd9, Nefm, Nek7, Nexn, Nf1, Nfat5, Nfatc2, Nfe2l1,
Nfe2l2, Nfia, Nfib, Nfic, Nfix, Ngf, Nipbl, Nisch, Nlgn1, Nln, Nlrc5, Nlrp10, Nlrx1, Nmt1, Nol7, Nom1, Notch2, Nptn, Nrep, Nrip1, Nsf, Nt5c2, Nt5dc1, Ntf3, Ntrk2,
Nucb1, Nucks1, Nudt6, Nup205, Oat, Obscn, Ocrl, Oga, Ogfr, Orc4, Ormdl1, Osbp, Osbpl11, Otud1, Otud4, Oxct1, Paics, Pak1ip1, Pak2, Pals2, Pank1, Pank3, Paqr9, Parm1, Parp2,
Parp4, Pcbd1, Pcdh8, Pcdh9, Pcdhac2, Pcm1, Pcyt1b, Pde12, Pde4a, Pde4dip, Pdgfa, Pdha1, Pdhb, Pdik1l, Pdk1, Pdk4, Pdlim3, Pdp1, Pdpr, Perp, Pggt1b, Pgm1, Pgrmc1, Phactr2, Phka1,
Phldb2, Phlpp1, Phospho1, Phyh, Pid1, Pigl, Pigq, Pikfyve, Pink1, Pip4k2c, Plce1, Plekhm3, Plin2, Plk2, Plod2, Plxna2, Pnpla7, Podxl, Pou2f1, Pou3f3, Ppara, Ppat, Ppp1ca, Ppp2r1a, Ppp2r5a,
Ppp3ca, Ppp4r1, Ppp4r3a, Ppp4r3b, Ppt1, Prdx3, Prg4, Prkaa1, Prkar2a, Prox1, Proz, Prpf39, Prpf8, Prrc1, Prrc2b, Prune2, Psen1, Psmb10, Psmd1, Psme4, Ptges2, Ptprd, Ptprk, Ptprm, Pttg1ip,
Pum1, Pum2, Pura, Pxk, Pygm, Pyurf, Pzp2, Qki, Rab1a, Rab31, Rab4b, Rack1, Ralgapa2, Ralgapb, Ranbp3, Ranbp9, Raph1, Rasal2, Rasd1, Rbbp6, Rbbp7, Rbfox2, Rbm14, Rbm25, Rbm3,
Rbm39, Rbpms, Rc3h1, Rcbtb2, Rcn2, Rdx, Rgcc, Rgs7bp, Rhbdd2, Rhoa, Rhob, Rictor, Rimoc1, Riok2, Ripor1, Rmnd5a, Rmp64, Rnf11, Rnf115, Rnf19a, Rnf44, Ro60, Rock2, Rplp2, Rragd,
Rspry1, Rtf2, Rtn4, Rundc1, S1pr1, Samd5, Sbno1, Scd2, Scn3a, Scp2, Scyl1, Scyl2, Sdc2, Sde2, Sdhaf1, Sec31a, Selenbp1, Selenot, Sepsecs, Septin8, Serp1, Serpina6, Serpinc1, Sesn1, Setd1b,
Setd2, Setd7, Sf3b1, Sf3b2, Sf3b4, Sgk1, Sgpp1, Sh3glb1, Sh3kbp1, Shank2, Shank3, Shld2, Shroom2, Sirpa, Six5, Ski, Slbp, Slc10a2, Slc16a1, Slc16a10, Slc1a2, Slc1a3, Slc25a1, Slc25a12, Slc25a16,
Slc25a3, Slc25a4, Slc26a1, Slc35b4, Slc35e1, Slc38a2, Slc4a3, Slc5a5, Slc7a2, Slc9a3, Slc9a8, Slf1, Slitrk1, Slk, Slmap, Smad7, Smarca5, Smc3, Smg9, Smim15, Snrnp200, Snx30, Socs1, Sorbs1, Sos2,
Sox6, Sp1, Sp100, Sp3, Spcs1, Speg, Sppl3, Spryd7, Sptb, Sptbn1, Sqor, Srcap, Srd5a1, Srek1, Srrt, Srsf7, Ssh2, Ssr3, St8sia4, Stag2, Stard13, Stau1, Stk17b, Stmn2, Stox2,
Strip2, Strn, Strn3, Stub1, Stx16, Stxbp5, Suco, Sult2a8, Sun1, Supt6, Sv2a, Syn2, Syne1, Syne2, Synj2, Syt1, Syt4, Tada2a, Taok1, Tasor, Tax1bp1, Tcf4, Tdo2, Tecpr2, Tenm1,
Tent5a, Tep1, Tex2, Tex30, Tgfbr1, Thada, Thrsp, Tigit, Timm44, Timp3, Timp4, Tkfc, Tln1, Tm9sf3, Tmc8, Tmcc1, Tmem106b, Tmem167, Tmem170b, Tmem177, Tmem220, Tmem248, Tmem250, Tmem33, Tmem38a,
Tmem64, Tmod2, Tmprss6, Tmtc4, Tnrc6b, Tns3, Tob1, Tob2, Tom1l2, Tor1aip1, Tpm1, Tpp2, Trak2, Tram2, Trappc13, Trappc2l, Trappc6b, Trappc8, Trdmt1, Trib2, Trim2, Trio, Trip11, Trmt5, Trp53inp1,
Tspyl1, Ttc32, Ttc9c, Ttpa, Txn1, Uba1, Uba3, Ubap2l, Ube2l3, Ube2m, Ube3a, Ubqln4, Ubr3, Ubr4, Ubr5, Ugcg, Ugt2b5, Ugt3a1, Uhrf2, Unc5b, Uso1, Usp24, Usp28, Usp32, Usp33,
Usp34, Usp38, Usp9x, Utp25, Utp6, Utrn, Vac14, Vat1, Vcl, Vezt, Vldlr, Vps11, Vps35, Vps8, Vps9d1, Vsnl1, Vtn, Vwa8, Washc2, Wasl, Wdr3, Wdr77, Wdr81, Wdr82, Wls,
Wnk1, Wsb2, Xirp1, Xkr9, Xylt1, Yap1, Ywhag, Zbtb20, Zbtb38, Zdhhc17, Zdhhc9, Zfand5, Zfand6, Zfp106, Zfp113, Zfp292, Zfp36, Zfp58, Zfp606, Zfp644, Zfp652, Zfp654, Zfp839, Zfp91, Zfr,
Zfyve1, Zic5, Zkscan1, Zmat3, Zmiz2, Zmpste24, Zmym3, Zmym6, Zmynd11, Znfx1, Zw10, Zxdb, Zyx, Zzef1

Targets supported by HITS-CLIP, qCLASH (1):
Fem1b

Targets supported by qCLASH (21):
2010315B03Rik, Abi1, Akirin1, Alkbh1, Atp2a2, Cdc6, Cyp4v3, Dhx15, Gon4l, Ipo7, Irf2bp2, Kdm2a, Mkln1, mt-Atp6, Ndc80, Nsmce3, Ralgapa1, Tmem38b, Tnrc6a, Zbed6, Zfp236
